Transcription factor: HSF4 (heat shock transcription factor 4)
Species: Homo sapiens
Database: ChEA3 tissue library, brain
Content: genes co-expressed with the factor in samples of this tissue

Co-expressed genes (300):
RGS11, KIFC2, ABTB1, MAN2A2, PDIA2, DNAJB2, MINK1, PLCH2, VWA5B2, MAPK8IP3, GRIN1, RAP1GAP, TNK2, CLIP3, PKD1, ADAM11, RP5-1187M17.10, MCF2L, KNDC1, ABCA2, IGSF8, SLC22A17, SLC6A7, UNC5A, CNTNAP1,
PPFIA4, CKMT1B, ABCC8, IQSEC3, TPPP, DNM1, BIN1, LMTK1, SRCIN1, TOM1L2, DGKZ, FAIM2, KLC2, LGI3, SIRPA, HID1, CDK18, DMTN, KCNT1, TUBB4A, YPEL3, WBP2, ACAP3, SPTBN4, CBX7,
BRSK1, STXBP1, CAMTA2, SLC12A5, JPH4, SLC8A2, SYNGR1, RUNDC3A, PHYHIP, TMEM59L, IQSEC2, PTGDS, GOLGA7B, OGDHL, NOXA1, KCNAB2, SCN1B, NCDN, HR, FKBP8, CAMK2B, EEF1A2, CHRD, RHBDL1, TLE5,
GNAO1, PRRT1, KCNH3, SLC17A7, PRRT2, PACSIN1, SYN1, MAPK8IP2, SNCB, KCNJ9, CLSTN1, AGAP3, AC138969.4, GALNT9, STX1B, FBXL16, CABP1, SYT7, SCAMP5, CPLX1, RPH3A, PIP5K1C, JPH3, ARHGEF4, GRK2,
SEPTIN5, CACNA1I, SLC6A1, RNF112, ITPK1, LYNX1, PRKAR1B, HCN2, PTK2B, CEND1, AJM1, GPR162, LMTK3, SNPH, TPCN1, MAP3K10, FBXO44, ENO2, ARHGAP23, SH3GLB2, NDRG4, SNRNP70, ZFYVE28, PPP2R5B, ATP1A3,
RASGRF1, APBB1, APLP1, ATP6V1G2, KCNC3, MAPRE3, ATP1A1, GDI1, COBL, IQSEC1, PSD, CTSF, DLG4, BEGAIN, ARHGEF25, VIPR1, NPTX1, GRIN2C, TMEM151B, NPIPA1, SLC6A17, TLE2, MAPK8IP1, CORO6, CPLX2,
ABHD8, MGLL, MT-ND2, SPOCK2, ROGDI, CLSTN3, ALDOC, PPP2R2C, KIF1A, THRA, CAMKK2, AC255361.1, GABRD, GABBR1, PPFIA3, RAPGEFL1, RAB3A, PRKCG, FBXO41, CAMKK1, NDRG1, MICAL2, SHISA7, YPEL4, TNXB,
EPHB6, LCNL1, CDH22, NDRG2, PITPNM3, PDZD4, TNS2, RBFOX3, CALCOCO1, CEP170B, TSPOAP1, B3GAT1, MYRF, SUN2, ZBTB4, NISCH, SPRYD3, KIF5A, NFIX, SEPTIN4, ASPNAT, SLC25A23, PRNP, DPP7, ZER1,
NAPA, TMEM151A, GGT7, STX1A, AIFM3, NR1D1, FAM131B, PLEKHM2, CAMK2G, MTSS2, MADD, PRKCZ, NEURL1, NRXN2, RP11-5A19.5, GRAMD1B, NRGN, TMEM63C, CRHR1, CA11, KIAA0513, SV2A, MEF2D, DLGAP3, ATN1,
TMCC2, TOLLIP, NGEF, GIT1, ADGRL1, RUSC2, SH3GL2, MLLT6, SYP, GPRC5B, MAST1, PANX2, PNMA8B, GAS7, PLEKHB1, PPP1R12C, ANKRD24, KCNIP2, FAM107A, PI4KA, LGI4, NPDC1, ARHGDIG, ADAP1, MT-ND1,
ADGRB1, CERCAM, RAPGEF3, ATP2B3, PPP1R16B, ADORA1, ADGRB2, MROH1, CRY2, PITPNM2, KCNK1, LENG8, ASPHD1, EPB41L1, MT-ND4L, GRINA, SCN2B, TSPYL2, AGAP2, HIP1R, SHANK1, SEMA3G, TEF, SULT4A1, BCL2L2,
ATP6V0A1, JADE2, SEC14L5, MT-ND3, SYCE1, ATP2B2, SNAP91, ANKH, SPTBN2, KCNC1, PLEKHG5, SCRT1, TTBK1, CRYAB, RAP1GAP2, CARNS1, THY1, KIAA0930, TNFSF12, SHISA4, TUBGCP6, SEPTIN8, TRIM3, HRH3, FXYD1
